# acylglycerol metabolic process (GO:0006639)

Organism: Mus musculus
Source: miEAA, GO Annotations indirect mature

microRNAs (4):
mmu-miR-3473a, mmu-miR-882, mmu-miR-185-5p, mmu-miR-741-3p
